Organism: Rattus norvegicus (genes given as human orthologs)
Source: Harmonizome dataset MoTrPAC Rat Endurance Exercise Training
Set type: tissue sample
Association: gene-tissue sample association by differential expression of gene across tissue samples
Measurement: gene expression by RNA-seq

High expression (1369):
MYL9, NRGN, GP9, GP1BB, UBE2S, CEP89, AP2A2, RNF187, PTDSS2, UBAC1, GFI1B, ITGA2B, ATOX1, ATP5F1B, PKM, CLEC1B, ACTR1A, PTTG1IP, YBX2, SPTB, SSU72, ILK, MKI67, COX4I1, CLU,
R3HDM4, EPN1, PPBP, SLC16A10, CTBP1, REXO2, REEP2, ZFPM1, CHST12, COX6A1, TMEM14C, PABPC4, ALOX12, CLIP2, BABAM2, SDC3, FIS1, UBE2R2, PLA2G2A, PIP5K1B, FAM89B, P2RX1, ST3GAL5, RPLP2, MRPS12,
CDC34, FECH, TMEM140, AGO2, GCH1, RPL35, CCNI, RNF5, CCND3, SPR, TREML1, LENG8, SVIP, ANK1, PHOSPHO1, SLC4A1, TSPAN33, ETS1, ATP6V0E1, GPR4, MAST2, RNASEK, TINAGL1, ATP6V0C, HMBS,
PF4, SIK3, GPX4, MXI1, STRADB, BOLA3, NUCB2, TMEM184A, BAG6, DLST, DENND5A, MAP2K2, PTTG1, TUBB2A, WIPI1, LMNA, MTMR3, OPTN, ELL2, MEMO1, AKT2, USP4, EMB, FN3KRP, HK1,
LPIN2, DMTN, FOXO4, NR1I3, CENPB, STOM, MFSD12, RNF123, EPB41, ARHGEF12, LAMP1, AP3D1, CEP104, UBE2O, CTSB, SPTA1, ASNS, CDR2, ITFG1, HBS1L, PLEKHB1, ISCU, TAF10, RHD, CMAS,
RPS6KB2, SLC48A1, BCAP31, RAB3IL1, CHP1, ATP6V0D1, E2F2, UBXN6, H2AJ, CAPN1, FTH1, RPAP1, HRAS, CEP83, TMCC2, STXBP1, PLEKHO1, HYPK, OST4, MARCHF2, RFFL, RPS2, UQCRQ, MAZ, CST3,
SLC25A37, IFRD2, TMEM86B, GNA12, PKN2, NDUFB8, SELENBP1, CENPW, RALBP1, AMFR, MYL6, TUBA4A, ATG4D, PPP1R13B, APEH, AQP1, IRAK1, FAU, RSAD2, HINT1, PLCL2, NXT1, PDLIM1, SLC25A16, NINJ1,
SNX3, F2RL2, DLGAP4, ACSL1, TOM1L1, PTP4A2, UBE2M, BLVRB, RPL41, FXN, TPRG1L, PABPC1, USP15, TUBB4B, VAMP3, MED9, SIDT2, SFXN3, NATD1, RAB5C, AP2M1, GNAS, ATP5MG, TPM4, PAQR9,
CD59, AGAP1, TK1, SERF2, PINK1, VWF, AHSP, IQSEC1, WDTC1, PPAT, CD82, BPGM, ARL2BP, ATP6V0A1, GPX1, BMP2K, CIBAR1, THOC7, COX8A, GCLM, EVC2, SPECC1, HMG20B, GALNT10, TTYH3,
MFF, TRIR, CMPK2, TPD52L1, CALM1, ST3GAL2, DCUN1D1, RIOK3, PDK3, AEN, USF3, NDUFB2, GABARAPL2, PTPA, UBQLN4, RPL37A, ABTB1, ATOSB, ISCA2, CLEC16A, CREG1, SLC38A5, LY6G6F, VOPP1, RPL38,
YPEL3, TMEM183A, ALAS2, VDAC3, DHRS11, SERINC3, FURIN, ARPP19, TSPAN5, HAGH, MAX, ATP5IF1, CCNDBP1, MT1A, CDCA3, MICALL2, CTSD, SLC2A4, ACTG1, BCAS2, NDUFA13, NEDD4L, CARHSP1, PPT2, BTNL10P,
KMT5A, IL7R, ABCB10, NT5C3A, RAPSN, PTGS1, CUL4A, UBE2C, SMOX, RASL10A, RPLP0, ALDOA, NDUFA12, GSN, RPL10, CAT, NDUFA11, SETX, GP1BA, TFDP2, CDC25B, TUSC2, EIF2AK2, RPS20, RAC1,
OAZ1, BCL2L1, ARF5, SLC25A39, UBA52, TMEM256, COX5A, RPLP1, MPST, ITK, CAPNS1, EPS15, FHDC1, ZSCAN26, ARHGEF37, MICAL3, TUBB1, SATB1, NUDT4, TGM2, H2BC27P, BEST1, SEC61G, ELK4, UROD,
B2M, NEDD8, UQCRH, NADK2, MKNK2, BGLAP, TYRO3, RMND5A, CNBP, SORD, SLC25A20, EEF1E1, PARVB, ATP5MF, SLC6A9, FAM220A, TSG101, FZR1, ABCB9, TAX1BP1, LY6G6C, ARPC1A, PIM1, NFE2, TRAK2,
TXN2, RPL26, SLC43A1, ADD3, HIPK1, RPP25, HAUS4, PNPLA8, H3-3B, MKRN1, TMIE, FAM20C, H3-5, CDKN3, ITGAX, MKNK1, UPF3A, DNAJB2, SGTA, CTSZ, MICAL2, UNC45A, GLTP, RBM33, YPEL5,
DNAJB1, PKLR, PSMD9, TCF19, ELOB, TSPYL1, HEXA, MAF1, ABCB6, ANXA7, PEBP1, SNRPD2, FNBP4, RASA3, ARHGAP23, ETFBKMT, ADD2, VWA8, HDLBP, MUC20, CLPB, CHD3, SSBP3, EEF2K, P2RY12,
EIF4G3, RPL21, RAD23A, HPSE, FOXO3, TUBA1A, ATP5PB, ASAP1, ITM2B, SLC25A51, MYLK, GRAP2, DNAJB6, MPIG6B, TENT5C, SLC25A38, SYT5, FCGBP, GLRX5, SMPD1, YBX3, PPM1A, CALR, ST7, TPT1,
RB1CC1, PKIG, DAPK2, USP28, DCTN2, PRDX2, RPL22, MGRN1, VBP1, SKAP2, LYL1, LARGE1, PPP1CA, GFRA3, TFRC, XPO7, F13A1, RPS27A, KLHL42, RMDN3, ANO10, AREL1, DDX17, DYNLL1, STIMATE,
GVINP1, TSN, FKBP8, PRP4K, RAB6A, RBMS2, KLHDC10, ATG2A, COPS3, GPCPD1, TMEM144, OGT, HECTD4, TMF1, SDF4, KEL, TMEM127, PIGQ, BCL2L13, EPB42, DDB1, TSC22D1, FBXO7, UBL4A, PSMF1,
MMP9, ODC1, HGS, SNCA, NDUFA3, ST3GAL1, MACF1, CYB5R1, TPM1, PPP2R5B, RPL12, USE1, USP40, GRAMD1A, ISG20, BIRC5, DAPP1, MAP1LC3A, RAB10, IKZF1, CD8B, MXD1, GSTP1, MAP3K6, ENPP1,
MRPL37, PLA1A, CDC37, ARFGAP3, TIMM17B, EHD1, RPSA, ABHD4, TOP1, G6PD, CSNK1D, RAB43, WDR26, SDCBP, SEC22B, OTUB2, SACS, GRINA, EIF4E2, GABARAP, DNAJC3, CD79B, RPL13, HMGCLL1, PSMD4,
TANGO2, SLC16A3, SH3GLB1, FAM117A, RPL18A, SERINC2, NARF, TMEM134, SEC14L2, MORC4, GATA1, SRSF6, LIG4, FADS1, INO80C, CRAT, SLC11A2, MYO5C, SMTN, MYBL2, SPAG5, TMOD1, GMPR, WDR45, SIRT2,
ANKRD11, ASB1, ADAMTS10, VRK2, MED16, AAMP, TMSB4X, ATP5ME, UBL7, LSM12, UBE2J1, ERICH1, OSER1, HSP90AA1, ANP32E, RAB11A, TALDO1, GSTM3, GNG11, PSMB6, SLC22A23, PRDX5, CENPN, TNFRSF14, CEP295,
PCMT1, SSR4, F11R, VCF1, UBE3B, NIPAL1, DNAJB12, COX6B1, JADE2, RPS15, PRDX6, RGS10, ATP5PD, GSTA4, KIFAP3, DST, KLRK1, AUP1, GABRR2, RPS4X, PATZ1, RASGRP1, DCAF12, AP3S1, SLC25A21,
KLHL25, KCNS3, ZNRF2, NFATC3, MOB2, PCK2, RACK1, HEMGN, OSGIN1, TUBA1B, ZFAND3, PSME4, TPCN1, SLC6A4, SRCIN1, TMBIM6, TSPAN17, PLEK, COX7A2L, SEPTIN5, MIMS2, NFKBIB, BRD4, GLO1, NDUFB4,
ISCA1, ERMAP, CTSE, DAP, BBS7, VPS28, DENND1A, C11orf68, DSTN, SEC13, RPL24, MTMR14, EDF1, ITGA6, ACER2, UBE2B, ABCA4, WASF2, BSG, IRAG1, PCMTD1, CUX1, SLC1A5, SLC25A11, CD3G,
CDK2AP1, PSMD8, HDAC5, NEDD4, NAPA, FCER1G, DDX21, GIMAP8, PHLPP2, UBXN11, ANAPC15, WNK1, AP2S1, EGLN3, DNAJA4, DHX35, SH3BP4, RPS8, ZC3HAV1, RPL31, S1PR1, EEF1D, TRIB2, CNPPD1, SRSF2,
INPP5B, RPL32, SCAND1, ANKH, CLPTM1, SMG1, RPL29, GET3, RPL13A, RPL27A, ARHGEF1, EIF1, CD226, GLOD5, MRPL14, UBE2V1, NDUFA7, PI4KB, S100A4, GYPC, COX7B, TBC1D17, COX5B, SLC7A5, PCLO,
ALDH2, SOX6, MARCHF8, NRDC, KIF2A, KIFC1, ZFAND5, EVI2A, OPN3, ADRM1, ZNF106, ASF1B, TLE5, CTTN, TCP11L1, YWHAZ, CBX7, EEF2, TLN1, CNIH4, RPS16, RPL4, PSENEN, BCKDK, CETN2,
RET, CDC42EP4, TBCEL, SRRM2, F5, MEA1, CD47, NFIL3, LEF1, PET100, EEPD1, PLEKHJ1, VIPR2, NDUFB9, PTPN22, TPM3, SLC26A8, HHEX, RPS9, COPS9, TRIM58, UBALD2, ABCB4, AGPAT1, GPNMB,
DDX23, TMEM63B, ATP5PO, MYL12A, HNRNPUL1, PPP1R15A, RANBP10, LPAR6, CFAP36, GPC4, DLGAP5, IRGM, ICAM4, PCNP, TIGD2, RAPGEF6, CHN1, COPZ1, NEIL1, RBM42, TCF7, DDI2, RAB8B, FNTB, RPS3A,
RPS17, RTF2, PPP1CB, PNN, OTUD5, BGN, TMEM128, DOK2, PHB1, USP34, UBXN2A, FBXO42, GTPBP1, NDUFB10, PLD4, DNAJC8, ATM, BSDC1, ZER1, STK40, STX11, CYP27A1, RNF19B, RHOG, LDHA,
SUPT5H, MAP1LC3B, RNF126, WIPI2, STX5, ACSS1, ADAMTS14, NRG1, UBA7, CD52, DRAP1, MIMS1, ARID1B, HOXC4, RPIA, HERPUD2, DOK4, PAIP2, CFAP57, MRPS18C, SH3BGRL3, KLF3, WWP2, TYROBP, TREX1,
MRPL27, THEMIS, RNASET2, ARHGAP21, RPL11, UBASH3B, CALD1, GABBR1, BLOC1S1, PAFAH1B1, G6PC3, ZC3H7A, PNISR, TAB2, PSAP, NRTN, RPL36, CDV3, ALB, SUDS3, PLEKHA1, CCNT2, DPF3, TASOR, TMEM131,
CDHR1, ADCK5, RSRP1, PDE3B, RPS23, PPCDC, PPP1R12C, CARD19, RGS18, DAD1, CEP70, MED15, ZYX, KIF4A, EPOR, CMAHP, NEK2, GIMAP6, EEIG1, C4A, WBP2, TPX2, CPEB4, CELF1, CD5,
DYRK3, CD8A, SLC12A7, HYI, ALAD, GLUL, BAG1, KMT2A, MORF4L1, HADHA, SMPDL3B, EXOSC5, PRKAG1, DGKA, FMC1, CGRRF1, TDRD7, ECM1, RPS14, STAT6, DDX39B, PDE2A, ENO1, HSCB, KLHDC2,
DOK3, CHMP3, RRS1, PNKD, CHMP2B, CDC42, SSH2, UNC93B1, ZFAND6, MSRB1, MUC6, GIMAP7, AHSA1, CSDE1, SOD1, UHMK1, PI4K2B, PCGF3, NPM1, ARHGAP5, DHX40, SEC62, EIF5A, FCHO1, NMNAT3,
PLK4, GNAI2, PRELID1, TNK2, SH3YL1, MPRIP, SON, MLLT6, DDR2, BCO1, SLC3A2, RCSD1, CD177, RPS24, MPG, PELP1, TAL1, CHAC2, ATP1A3, SPEF1, TSPO, CD9, SCLY, DUS1L, KRABD3,
R3HDM1, MBD2, SCART1, NFYC, CCNF, RELT, MMRN1, PCBP2, FCMR, ADD1, DDX19B, LARP1, CAPN2, HBB, STIM1, JAZF1, CYC1, MYLK2, EMSY, TSC1, TINF2, CD74, IFITM3, RPL15, NUP210,
RPL7, PPM1F, BNIP3L, HAAO, RBM18, RPS10, HSP90AB1, NPY, ASS1, GLRX2, SELENOK, CCPG1, COX6C, PRKAR1A, REC114, DNTTIP2, SQOR, IFT57, MARCHF5, TRAF3IP3, SOD2, ARMC9, GOLGA4, KLRD1, ATG3,
PDCD4, CENPU, NCOA4, ATP5PF, ATP2A3, C5AR2, GGA2, ITGB3, CLEC4F, GIMAP5, TNRC6B, PTPRC, IPO9, YTHDF3, FAM193B, CHCHD3, FAM168B, ZDHHC18, ARL2, PRXL2A, CTSH, UTRN, SBF1, RNPC3, CSF1R,
SMIM1, MTHFD2, FAM53B, CIITA, APOM, BTAF1, ARF1, UBE2L3, NBR1, SZT2, POC1B, BYSL, NAPSA, MPHOSPH8, NFKB2, RBM26, GAS2L1, SACK1H, GADD45A, DEPDC5, ANKRD44, BORCS8, INO80E, CCNYL1, YWHAH,
PSMB8, ADIPOR1, ALOX15, RPS25, AKR7A3, GID4, BST2, RRAS, NAP1L4, CHD2, RGS12, UBE2H, SYNCRIP, TTC27, ANKRD52, ITGA11, F2RL3, BAIAP3, APOE, FOXM1, MYO1G, NUMA1, EIF2D, MAN1A1, BOD1L1,
IQGAP3, MEPCE, EPHX1, ACOT8, KLF1, OVOL1, CDC20, SELPLG, SQSTM1, DAZAP2, GNAZ, CCDC28B, SMNDC1, LY9, SLC16A1, PARG, USP46, IL21R, CTTNBP2NL, NDUFAF8, CFAP119, PFN1, PIN4, GBP2, PPM1D,
ADAM15, SLC45A4, GRAP, CCDC92, CRYBA4, HELB, MAT2A, NPC2, LPCAT3, EIF4EBP1, CXCL10, ATP6V1F, DENND4A, RTP4, PTMS, PAM, FETUB, PARP6, CDKL1, RPL28, ZNFX1, SMG5, EEF1A1, LRP4, MYO1D,
LAMTOR2, LITAF, MATR3, MPL, LRRC28, STAT2, NFAM1, FKBPL, RTN4, PTGIR, CLIC2, LAPTM4B, TRRAP, HNRNPH1, GUK1, ITSN1, KCNAB1, ATAT1, FOXK1, TRPC4AP, TCTN1, FYCO1, SKA1, AGL, CCHCR1,
NDUFB11, CYP2E1, GPX3, DMXL1, SLC20A1, MVP, SF3B1, TECPR1, HSPA12B, PRPS2, BORCS7, LDB1, FBXO8, GFAP, CAMSAP1, HADHB, PDAP1, GALNT2, CHORDC1, S100A11, CEBPB, BEGAIN, CD6, CSRP1, DPM1,
PRKAA1, PIH1D1, TRIM21, TNFRSF13C, BLVRA, CMPK1, DYNLRB1, MAU2, SRD5A1, RAB29, PLEKHA6, STOML2, ACP1, CPSF1, ARPC2, OSBPL1A, AXIN2, PRKCH, ACLY, ICE1, MCRIP1, CNOT2, CBLB, AP2B1, CCNG1,
IFT46, PRAF2, ORMDL3, DCAF6, ATF4, FCER2, KIF21B, DGKZ, PTPRJ, GATAD2B, DCTPP1, ATL3, CDO1, GP6, FKBP11, CLN8, ART4, USP24, RNPEPL1, SIN3B, RAB3IP, RPL7A, CHCHD10, PLEK2, IL15RA,
PDLIM7, CYB5R3, CHURC1, ZC3H12D, PSMA6, RNF10, SCML4, UBE2D3, ADGRA2, BUD31, PLP1, BLM, SYF2, BTBD1, SH3BGR, ICA1, C1R, CLIC4, ZMYND8, DYRK1B, CTNNA1, C4B, RNF103, CXXC4, ARNT,
LUC7L3, OASL, KPNA1, SEC14L1, ZDHHC4, RABEPK, PDCD11, TMEM138, PSD2, YEATS2, MAK16, AKT3, MINK1, G0S2, ALDOB, PTOV1, FGL2, YPEL4, PER1, GNB2, NSD1, ZMYM6, CRTC1, INO80, COX17,
CD19, CLK4, ELOA, GPS2, GTF3C2, SLC23A2, ITPR3, RRAS2, TCN2, LSM8, ORC2, PRPSAP1, TRMT112, TNPO2, UBE2L6, ACAP1, ABHD14B, GALNT6, NSMCE2, GABARAPL1, ACOT7, BACH1, RAD52, MCEMP1, TMBIM4,
CNST, OLFM1, THRA, TG, YOD1, RALY, EVI2B, SORT1, MICU1, GPR155, RRM2, UBE3A, ESPL1, MTG2, ZNHIT1, CORO1B, CTXN1, LAYN, CDCA8, TECR, IFNAR1, NLRP12, MERTK, MID2, REEP5,
ZC3H11A, ERP44, HM13, NLRC3, HSPH1, SLC18A2, UOX, MINDY2, POLR1E, TMEM222, ATP2B1, KLF4, PLTP, COL11A2, PHF12, RNF144A, GIMAP4, EIF3J, UQCRC1, LGALS2, YIPF3, TACC1, PPP1R12B, EIF4EBP2, RPL10A,
MGST3, RPS19, RANBP2, ELL, ZDHHC14, TPGS2, FAM222A, SLC14A1, FBXW2, ITIH3, ISG15, TXK, CAPN7, GZMA, ABCC4, DNHD1, ETFB, ARHGAP6, AP4S1

Gene list: t30-blood-rna_consensus
